# creatine kinase activity

Organism: Drosophila melanogaster
Source: Gene Ontology annotations
Aspect: molecular function
Evidence codes: IEA electronic annotation

Catalysis of the reaction: ATP + creatine = N-phosphocreatine + ADP + 2 H+.

Genes annotated directly (3):
- CG4546 (uncharacterized protein): enables, IEA
- Argk1 (Arginine kinase 1): enables, IEA
- Argk2 (Arginine kinase 2): enables, IEA

Identifier: GO:0004111
Parent terms: is a kinase activity; is a phosphotransferase activity, nitrogenous group as acceptor
